Organism: Homo sapiens
Source: ChEA3, ReMap ChIP-seq library
Content: genes near the strongest ChIP-seq peaks of the factor, merged over experiments

Putative targets (1453):
MIDN, ATP5F1D, CIRBP, CBARP, WDR24, JMJD8, FBXL16, STUB1, METRN, RHBDL1, CIRBP-AS1, ANTKMT, RHOT2, APC2, FAM174C, C19orf25, HAGHL, CCDC78, RPS15, WDR90, JUNB, MIR5684, PNPLA2, CD151, CRACR2B,
SNORA52, ZNF598, AGRN, NPW, PIDD1, RPLP2, RN7SL219P, ANKRD13B, GIT1, GRIN3B, KIFC2, PUSL1, ZFTRAF1, ACAP3, LINC01977, FOXH1, PPP1R16A, MIR6727, REEP6, PCSK4, TAS1R3, MIR6808, SYNGR3, POLR2L, TSPAN4,
MCRIP2, CPTP, INTS11, EFNA2, MIR6726, DVL1, NHERF2, METTL26, RHOF, LINC01089, PRDX2, SETD1B, GFER, NOXO1, CBX8, MIR661, SLC25A22, PDE4A, GPT, NOL3, CDC37, ISG15, PANO1, SLC33A2, HES4,
SCNN1D, CIAO3, LINC01786, UBE2J2, WDR18, HSF4, CCDC85B, FIBP, TMUB1, AGAP3, HIC1, MIR212, MIR132, FASTK, SLC4A2, CBX4, CDK5, B3GALT6, SDF4, FGFRL1, C1QTNF12, WFIKKN1, MIR1181, PTMA, RNASEH2A,
ESRRA, MATCAP1, RECQL4, TRADD, LRRC14, MIR1244-1, MXRA8, FBXL8, CATSPERZ, ENTPD2, TMEM259, OVCA2, KISS1R, PIGQ, NHLRC4, PRR35, ASIC3, RNU6-2, CEND1, SLC26A1, NPDC1, ARID3A, TRMT112, PRDX5, SLC34A3,
CYSRT1, TONSL, RNF224, MAFG, MILIP, CTSW, RNF208, MIR1199, TUBB4B, HOXD10, MISP3, R3HDM4, TOR4A, KCNK4, CDC34, SIRT7, HOXD11, STRN4, TRABD, FOSL1, ZBTB7B, SAPCD2, FKRP, TBL3, TPGS1,
TBX1, ATG9B, BAD, C19orf67, TNFRSF4, HOXD12, IDUA, ISYNA1, SAMD1, PCYT2, DGKQ, LRRC24, SDF2L1, OGFR-AS1, OGFR, RAC3, NRARP, YIF1A, ZNF580, ZNF581, ZNF784, SSBP4, SELENOO, NOS3, ABCB8,
HOXD9, DCXR, CIC, NDOR1, TMEM203, CCDC106, HSP90AB1, CNN2, TMEM151A, TGFBR3L, REXO1, TPRN, KLHL17, NOC2L, EFEMP2, SNAPC2, CCDC116, ABHD15, C8orf82, CIMIP2A, DNLZ, EXOC3L1, MIR4740, NUBP2, YDJC,
FUT7, TONSL-AS1, AURKAIP1, CENPX, LRRC45, RAB40C, CNIH2, PERM1, NELFB, CTXN1, MIR4647, STPG3, STPG3-AS1, GATD1, HOXB6, HOXB3, TNFRSF18, RFNG, GPR137, GPS1, TP53I13, WNT1, PLEKHN1, CCND1, RPUSD1,
CHTF18, SAMD11, HOXD13, ERF, COL9A3, HOXB8, MIR6893, NPB, ABCA2, NANOS3, GRN, E2F4, DDA1, LTBP4, BAHCC1, RNF151, SLC35B2, GZMM, ABHD8, MAP2K7, MRGBP, UAP1L1, EME2, MRPS34, RNU6-940P,
HCN2, CRIP1, NACC1, MIR23A, PRR19, MIR27A, PYCR1, TRMT1, LINC02908, MIR24-2, MSLNL, HMGA1, LENEP, PAQR4, ZNF865, HOXD8, NME3, SNORA78, PLCD3, CCDC88B, RAB1B, SNHG9, RPS2, ACBD4, TEDC1,
THOC6, HCFC1R1, ICMT-DT, PAFAH1B3, FGFR3, MIR1909, POLRMT, ICMT, MIR6835, MIR7155, MINCR, HEXIM1, MIR3176, WNT10B, CLDN6, OAZ1, HES3, JSRP1, DUS1L, ATP8B3, PALM3, MIR301B, TMEM250, ZFPM1, TM7SF2,
TNFRSF12A, PDZD7, SFXN3, MIR4688, DPH1, LZTS2, KREMEN2, PTGER1, B3GNT9, ZNF696, FGF22, ONECUT3, MIR130B, GP1BB, TNFRSF25, ADAMTSL5, LYL1, MDK, PKMYT1, SPSB3, DBN1, GREP1, KCNH2, PLCB3, RPS21,
CLDN9, SNORA64, SCRT1, MAP3K6, GNG13, KLF16, DDN-AS1, CRIP2, ZBTB7A, SCX, SETD1A, WDR97, SHARPIN, ZNF512B, PPP1R14B, MAF1, FLT3LG, FAM89B, MIR4321, FIZ1, ORAI3, SNORA10, PRMT1, IGFALS, ANXA2R,
RNF223, ALYREF, MSLN, ZNRD2, ZNRD2-DT, EHBP1L1, DDN, ZNF503, DAZAP1, ZNF503-AS2, AMH, MYADML2, HOXB9, LRRC8E, JUND, CFL1, MIR3188, PDLIM2, PRR7-AS1, TYMP, ANAPC11, PRR7, HOXB5, MRPL34, SLC52A2,
MIR7112, ZNHIT2, CARD9, STX10, IER2, CIMAP1B, CATSPERQ, ZNF469, UCKL1, GSK3A, RNA5SP463, SSNA1, PLEC, ANAPC2, BSG, MIR662, ABCA7, ZNF524, NFKBIE, ASIC4, PANX2, CD248, FAM171A2, PRR25, VPS28,
CHRM4, PDLIM7, SEMA3B-AS1, IRF3, SMIM29, MAN1B1-DT, SEMA3B, MAN1B1, LAMA5, COXFA4L2, HOXA10-AS, NEK8, SCO2, HOXA7, HOXB-AS4, PIEZO1, HOXD3, TLCD1, MIR196B, BCL2L12, FBXL6, MIR5088, FKBP2, TMEM145, MIR4722,
HOXD-AS2, SNORD4B, RNF126, SNORD42A, U2AF2, UCKL1-AS1, WBP2, TRIP6, C8orf58, PKP3, PIH1D1, TRAF7, SNORD4A, CYC1, EFNA3, MIR6875, ALDH16A1, SNHG19, HOXA3, SNORD60, CASKIN1, MIR126, NDUFB10, MIR6782, PRRT2,
TACC3, TMC6, MIR181C, TMEM129, SHMT2, TSC2, BEST2, SPACDR, EVX2, SNORD42B, HOXA6, MIR181D, RTN4RL1, PTK6, MAZ, CXXC5-AS1, LTBP3, PRPSAP1, MIR6872, DGAT1, RPL22, NTHL1, ANO8, EPOR, MADCAM1,
GMPPA, CDT1, TMC8, FSTL3, GTPBP3, TBC1D24, FCN3, PLP2, TLE5, RPL23A, TRIM47, PRR36, AGPAT2, NXPH4, HDDC3, PIM3, MIR196A1, CENPB, CDC25B, UNC45A, ELMO3, PLEKHJ1, MRPL20, MUS81, GAMT,
CLCF1, ZNF628, PTPN6, ABHD15-AS1, RN7SL657P, HOXA9, SRRT, PAGR1, SRMS, NTN3, FNDC11, SF3A2, RAB34, HOXA5, BRICD5, EFNA4, MIR6821, RENBP, ATXN7L3, CCNL2, GLI4, MIR6763, BICDL2, ARHGAP4, HOXB7,
RNU7-1, NAA10, PGP, MLST8, MIR6789, SLC25A39, KCNK7, TNNT1, TBX2-AS1, PHPT1, CXXC5, LINC02875, C12orf57, VEGFB, ZFP36, MIR4530, HEXIM2, GIGYF1, RIN1, PEAK3, SAMD10, ALOXE3, SPEF1, FLAD1, CORO6,
MAMDC4, SLC29A1, PRICKLE3, C1QTNF5, REX1BD, NAT14, ISOC2, MRPL49, JAG2, ZNF385A, RNF207, RPL3L, MIR1227, CACNA1H, ADSS1, IQCN, FAU, BOP1, UBTF, MIR5587, SCARF2, MIR5787, SYTL1, HSF1, SIGIRR,
IL40, TNNI3, UQCC4, SLC16A3, PLEKHG2, ARHGAP45, LRRC26, MIR3621, ESAM, TMEM151B, TMEM210, HES7, BRMS1, MAP3K11, GPSM1, PCNX3, PTBP1, CTU2, RNF166, SLC12A9-AS1, KLHDC7B, ZDHHC8, TNRC18, ANKRD65, PRPF6,
MIR6787, UFSP1, FBXL15, B4GAT1, RNF26, MIR6088, CCDC154, PSD, FAAP20, SNORA77B, SURF1, SURF2, RPS19BP1, RTN4RL2, APRT, DUSP9, DNAJC4, SWSAP1, AJM1, PLK5, CABLES2, MIR4666A, EGFL7, LSMEM2, GNAI2,
GIPC3, MLLT10, EXOC3L4, VGF, TSR3, LIN7B, GNPTG, TRAF4, INTS1, TRMT2A, SNORD36C, MFSD12, SNORD36A, CBX2, SNORD36B, SLC17A7, MFRP, INAFM2, SSC5D, TMEM88, MRPL43, MIR6848, CSNK1G2, SNORD24, ARFRP1,
GPAA1, ZGPAT, CLCN2, KAZALD1, POLR2H, ANKRD63, MIR4252, SKIDA1, TWNK, TMEM278, MVP, PCBP4, MIR5189, MIR3186, RPL7A, MED22, MAGIX, HOXA10, CCAR2, KLC2, ABHD14A-ACY1, HMG20B, ARF3, ESPN, HES2,
NAT16, TUSC2, RANBP1, CCDC9B, SPHK1, C11orf68, C19orf73, KRI1, UNKL, CDKN2D, PPFIA3, MIR4745, USHBP1, MIR6768, DRAP1, RNU6-9, KEAP1, DCST2, MIR200CHG, DCST1, ABHD14A, FOXD2, RNA5SP392, H2BC26, MIR328,
RASSF1-AS1, LINC01962, SEPTIN5, PPDPF, UNC13D, CYB5D1, H2AC25, MED16, SLC2A4RG, IFI30, MAFK, FOXD2-AS1, CHMP2A, MIR200C, TUBGCP2, HYAL2, RHPN1, PRKD2, PPP1R13L, POLR1G, ZNF511-PRAP1, ADAM15, DCST1-AS1, MYRF, LIME1,
FPGS, MIR6816, ARHGDIA, ATP6V0C, E4F1, SEMA6B, MXD3, RHPN1-AS1, RPL13A, MIR141, ANKLE1, ZNF511, SHKBP1, RNU6-1238P, TRPT1, NUDT14, LINC01971, DOK7, UBE2M, ADM5, CDK4, RASSF1, MZF1-AS1, GNB2, MIR6847,
RN7SL687P, TMEM253, TLE2, ZMYND10-AS1, ADCK5, ELAVL3, MIR6807, GNA11, TBX2, NUDT22, MAST1, MYMX, PLCB2, SLBP, FBXL19-AS1, MARCHF9, FBXL19, CTDSP1, IRF2BP1, LINC01770, PIK3R2, PLCB2-AS1, GATA2, DNAAF3, TRIM28,
CD164L2, MIR4653, PPP1R9B, VWA1, RTN2, MIR6883, DPF1, MAPK11, EXOSC4, BCOR, RN7SL525P, ACHE, DBP, GLI1, GPR84, GALK1, CALY, IFRD2, NUDT8, EDF1, NOXA1, ARRDC1, EXD3, CDH24, DLL4,
MIR3960, EEF1AKMT4-ECE2, CDK9, ALG3, ARMC5, ATF4, TEDC2, SGCA, TBC1D10C, NOTUM, SLC39A4, GIPC1, GATA2-AS1, RTBDN, BAIAP3, ATG4D, PPM1N, MAPK12, ADISSP, PRELID1, ACY1, BMI1, RAB24, ABHD14B, TSC22D4,
SKI, MCAM, F12, RPS6KA4, DEAF1, GRK6, KDM6B, PRSS57, HOXA11-AS, PER1, TIMM44, MMP25, HOXB4, NRTN, ZMYND10, LINGO3, EEF1A2, SNORD32A, MIR10A, CYP27B1, RNPEPL1, DUS3L, CATSPERH, MIR4258, VPS51,
NAA80, ZMYND19, PROCA1, TUBGCP6, HYAL3, NFKB2, TNFRSF6B, RN7SKP239, MIR647, PHGR1, ICAM5, MNX1-AS2, ERCC1, RNU7-140P, HSD17B1, HDAC10, HOXA11, TMEM184A, TRIM7, MIR4690, PFN3, MIR1238, TALDO1, ATP6V1F, MNX1,
VSIG2, LRRC25, TRIM65, MNX1-AS1, ZBTB45, SNORD33, POP7, S1PR5, FLNC-AS1, MIR26B, MIR1224, ABHD16B, CPT1C, MIR4254, TLX2, MEGF8, LINC01775, CYB561D2, CPSF1, SIPA1, FOSB, MRPL12, SNORD34, ANKMY1, NPRL2,
TFAP4, VASP, ZIC2, HYAL1, HELZ2, CKS1B, DOK3, ADGRB2, ZIC5, RNF187, ACTG1, PAXX, MBD3, GADD45B, SNORD35A, ZNF219, PCGF1, ICAM4, EEF1AKMT3, MOGAT3, SNRNP70, PPP1R35, SHC1, MIR1914, ZNF771,
GBX1, TMEM198, VPS18, COASY, PTOV1-AS1, KIF26A, CHPF, DUSP28, PRKACA, PLXNB3, SCARNA12, TTLL10-AS1, HGH1, MIR10B, CLIC3, PTOV1, MYPOP, CILP2, METTL25B, CUEDC2, ESYT1, ZC3H10, EPHB4, MIR4749, AMDHD2,
SRPK3, STAC3, ISG20L2, AP1S1, TBX10, CCDC188, RIPOR1, RPL41, TPD52L2, TYK2, HOXA4, LBHD2, LCNL1, ELOB, LAMA5-AS1, SSTR5, NACC2, SSTR5-AS1, METTL1, LTO1, ADAM8, HOXD4, DPP7, MIR6849, MIR1234,
ZNF213-AS1, SLC12A9, LRG1, PTOV1-AS2, MGAT4B, SQSTM1, FLNA, PPOX, ICAM1, FBXO6, PIK3CD-AS2, PPP1R1B, RNU6-225P, MZF1, LBX2, TMEM59L, EHD1, RN7SL708P, BBC3, ENTPD8, PRAP1, CARNS1, GRIN1, POLR2E, MIR1915HG,
RARA-AS1, ZNF526, PRSS33, HOXA-AS3, RCCD1, DEDD2, TWF2, MIR7975, SF1, LBX2-AS1, FOXD1-AS1, FBRS, ZNF213, PTGDS, CRLF1, CCDC9, PALM, DHH, MAN2A2, FOXD1, SLC25A10, SIX5, TMUB2, CTDNEP1, CRABP2,
SEPTIN1, TRIM46, STARD3, TBXA2R, C1QTNF8, MIR192, KRTCAP2, LMNB2, MICALL2, PCOLCE-AS1, MLX, MIR1915, MIR194-2, PTH1R, IFFO1, ASB16-AS1, EMD, PCOLCE, ELP5, SURF4, MIR6829, CACTIN-AS1, MIR3187, GALR3, MYL3,
KCNA7, MIR425, ABHD17A, PRR14, STKLD1, NDUFAF3, MPV17L2, MICOS13, MIR939, MIR191, OLFML2A, LSM4, CYB561D1, MIR4761, INHBE, SLC29A2, TGFB1I1, MIR194-2HG, MIR6784, NYAP1, MIR611, FEN1, GPR153, HTR6, ZFPL1,
NCAPH2, NR6A1, DNASE1L2, TMEM258, MIR4758, CDCA5, LHX3, UNCX, TTLL10, HGFAC, HSD11B1L, FADS2, PPIL2, CRYBA2, FSCN2, B4GALT3, MMP23B, SLC2A4, TRIM8, IRF2BP2, MIR375, MIR203A, POLD4, PDGFA, LINC02692,
MIR657, PPP1R12C, LMNA, ADRM1, COMMD3-BMI1, RALGDS, MUC1, CD63, NKPD1, DM1-AS, DQX1, LMF2, MED29, DALRD3, SPINT2, PA2G4, SPATA2L, PAF1, PFKL, RDH5, DISP2, TBX6, MIR202HG, MEX3A, SH2D3C,
HSD11B2, MIR6751, THPO, MIR202, CCDC194, TFAP2A, PKN1, JUN, RAB26, SHANK1, LINC01836, ZBTB35, PPP1CA, MIR3065, NFATC1, SYNGR2, SOX12, GPS2, LINC01385, TMEM80, FBXO2, HSD3B7, MEX3D, ANKRD9, COMMD3,
LCN12, JUN-DT, PSMG3-AS1, MCOLN1, MIB2, YBX2, TCEA2, SOX18, MIR92B, LINC01730, CLDN7, YJEFN3, VAMP2, ZNF837, MPG, SDC1, GCAT, FBXO44, ZNHIT1, SNORA17A, SSR4, ARRDC1-AS1, DIPK1B, KIF22, SIVA1,
HTRA2, P4HB, ZNF319, EHMT1, GABARAP, MIR146B, RN7SL477P, SATB2-AS1, RHBDF1, SNHG7, CHMP6, CCDC57, MIR6786, IDH3G, ZDHHC1, RPS6KB2, GPR3, MIR429, BCAN, AUP1, LRFN4, LINC02086, DMPK, ADAMTSL4, C20orf181,
MPDU1, CLEC11A, CAPN15, NAGLU, FASN, TOP1MT, SNORA80C, EIF5A, VWA5B2, MIR4257, PHB2, PSMG3, MIR200A, PLOD3, FIBCD1, SURF6, ITGA7, BLOC1S1, CHRD, MNT, USB1, TUBB3, EMG1, ADAT3, TNFRSF13C,
RPL10, MRPL28, CA11, PLIN5, MIR4738, SCAMP4, KANK3, EPS8L2, ATP5ME, SAP25, PHF23, CAMK2N2, UNK, GSC2, MIR200B, HAPLN2, IGIP, LINC00235, RCOR2, USP21, TFAP2A-AS1, H1-0, CD68, MAP4K2, NDUFAF8,
TEPSIN, AKT1, SYP-AS1, SNORA3C, RPL18, GRINA, MIR7974, MIR6750, RPP25L, GPR62, MIR497HG, LRCH4, BCL6B, NEURL4, RPS11, SEC16A, SNORA67, PPM1J, CIMAP1D, ZNF358, SHISA7, MIR4292, SPHK2, MYL5, PPM1M,
MACROD1, ZBTB42, ITGB7, PPP4C, MIR497, FEV, B4GALNT4, MIR195, C9orf163, INS, C8G, INS-IGF2, SNORD10, TMEM115, VPS9D1-AS1, MRPL38, PSMA7, NDUFS7, RPS6KB2-AS1, CSNK1G2-AS1, ATG16L2, GEMIN7, ATXN7L2, MARK4, DDX41,
GPX4, MIR4648, DAND5, RPS5, NOP2, ZNF296, HCFC1-AS1, SS18L1, FBXW5, NXPH3, SYCE3, WDR6, MOSPD3, FBXO24, NAB2, MIR4754, SNORA70, SNORA48, MIR3132, MBLAC1, MIR1229, IBA57, MTA1, C1QL4, MIR4314,
BACC1, ZNF843, RABAC1, RN7SL619P, IBA57-DT, MVB12A, BISPR, BST2, H3-3B, PHF13, INF2, ALOX12B, RN7SKP259, MLLT11, SLC49A3, MIR378I, USP5, CDCA3, RAPGEF3, NDUFV1, PTPRCAP, RGL3, MIR3190, SNORD35B, TRIM41,
KLHL21, TTC9B, MIR4638, NDUFV1-DT, ZCWPW1, LAMTOR4, FUOM, LINC02482, RASGRP2, EIF4A1, UQCR11, RNU6-48P, PNPLA6, NEMP1, ZBTB46, MEPCE, IRF2BPL, TPI1, LINC02481, MIR6777, RHOC, ATN1, ESS2, MEN1, TEKTIP1,
MSL1, NTF4, CKB, NPAS1, HM13-AS1, SYP, CCDC142, SP8, NES, MIR7114, MIR33B, LIPE, BABAM1, DNAJC22, UBA52, TTC31, LINC01311, HPCA, KCNN1, PYGM, EIF6, MARS1, MIR4658, MYO1C, C9orf50,
SACK1C-AS1, CENPM, MIR6749, PRKCZ-AS1, VEGFA, GJD3, PGAP6, TLR9, EN1, NECAB3, DVL2, DPH2, SATB2, YPEL3, ACTL10, RUNDC3A-AS1, DCTN3, SOWAHA, MRPL24, RN7SL262P, DPH7, SPAG6, NFIX, ING1, HCFC1,
CARS2, RNU6-244P, SOX15, RNA5SP473, ODAD3, GET4, MIR4489, AGAP2, LINC00677, FHOD1, LINC00899, SLC27A5, ACAP1, KCTD11, MAP3K14-AS1, RNASEK-C17orf49, ATP6V0B, RN7SL750P, S100P, SNAI3, TRAPPC14, TMEM187, ZNF497, STK11, REEP4,
IMPDH1, SRRM2-AS1, RNASEK

Transcription factor: CTCFL (CCCTC-binding factor like)
